eye and adnexa disease
Homo sapiens, Harmonizome dataset DISEASES Curated Gene-Disease Association Evidence Scores

A sensory system disease that is located_in the eye or the adnexa of the eye. (Human Disease Ontology, DOID_1492)

Set type: disease
Association: gene-disease associations by integrating evidence from manual literature curation
Measurement: association by literature curation

Genes (231):
CX3CR1, SAG, ZNF513, CDHR1, OTX2, RHO, GALT, RDH12, TTLL5, ASB10, CEP290, PDE6A, CRYGC, CNGB3, RAX2, GNAT1, MAP2, EPG5, RECQL4, CHMP4B, MYO7A, RPE65, BMP4, FAM161A, NEK2,
F13B, ABCB6, SLC4A4, C1QTNF5, UNC119, SMOC1, SRD5A3, CRYGS, NHS, SOX2, PITX2, GPR143, CETP, CNGB1, GDF3, ALDH1A3, RD3, FTL, BCOR, ROM1, FSCN2, CA4, USH1C, PROM1, NYX,
PDZD7, AGK, CNGA1, CRYBB3, KCNJ13, GPR179, PITPNM3, BEST1, NR2E3, COL2A1, C2, PRCD, MFRP, RP9, PRPF6, LRP5, C9, PRPF3, APOE, CHN1, ARL6, ELOVL4, IMPG2, MAK, SLC24A1,
LIPC, HSF4, CACNA1F, CABP4, RB1, LIM2, ERCC1, CRYGB, BFSP1, MVK, WDR19, CDH23, NRL, EYS, TTC8, ERCC6, CRYBB2, CFB, NTF4, SIX6, TRPM1, GUCA1B, CNGA3, MYH9, CFAP418,
VCAN, FBLN5, RPGRIP1, GRM6, PITX3, MYOC, TULP1, PCDH15, CERKL, USH1G, SDCCAG8, GNPAT, PRPF8, KLHL7, HMX1, RP2, GDF6, VIM, PRPH2, PCARE, GRK1, TIMP3, FOXE3, FYCO1, MIP,
GFER, CRYBA1, PRPF31, GALK1, ABHD12, CRYBB1, HMCN1, EPHA2, FLVCR1, RPGR, AGPS, PHYH, CRYAA, RIMS1, SHH, MAF, SNX3, CFI, CYP1B1, PEX7, VSX2, ERCC2, SLC7A14, SEMA4A, MERTK,
LOXL1, LCA5, BFSP2, RLBP1, KCNV2, GJA3, CLRN1, FOXC1, WFS1, ADAM9, TDRD7, ABCA4, SLC33A1, TOPORS, CYP27A1, TBK1, SLC16A12, DMPK, WDR36, HYCC1, RP1, ALMS1, HARS1, HTRA1, CIB2,
CRYGD, USH2A, CFHR2, STRA6, PABPN1, HCCS, CRB1, CNNM4, OCRL, HMGB3, RAB3GAP2, ADGRV1, LTBP2, ABHD5, EBP, IMPDH1, RAB28, PDE6B, AIPL1, VAX1, GJA1, CHM, CST3, CRYBA4, IDH3B,
PCYT1A, GUCY2D, COL11A1, CTDP1, OPA3, SPATA7, LRAT, OPTN, C3, RBP3, PAX6, RARB, CRYAB, ASPM, SNRNP200, NAA10, CFH, CRX, FZD4, NMNAT1, NDP, TLR4, DHDDS, CFHR4, RGR,
PDE6G, GJA8, LRIT3, CFHR5, CRYBA2, RAX
